Organism: Homo sapiens
Source: miEAA, miRPathDB GO Biological process mature

microRNAs (9):
hsa-miR-223-3p, hsa-miR-615-3p, hsa-miR-9-3p, hsa-miR-17-5p, hsa-miR-22-3p, hsa-miR-183-5p, hsa-miR-150-3p, hsa-miR-15a-5p, hsa-miR-106b-5p

microRNA set: regulation of carbohydrate metabolic process by regulation of transcription from RNA polymerase II promoter
